# nanog (nanog homeobox) (part 2 of 3)

Organism: Danio rerio
Source: TFLink, small- and large-scale evidence

Targets, continued:
skic8, cicb, irx3b, adarb2, cyp26a1, rps6kb1b, iscub, akap14, esr2b, l3mbtl3, zic1, ppp1r21, gpr3, cfap210, acap3b, rpl9, gmnn, stpg2, ptprub, ppm1ab, ssh2b, sap18, tmem176l.3a, aup1, lhx4,
oip5, kdm2ab, ier5l, aclya, ikzf4, wdr53, slc17a5, fam234a, sypb, hmx3a, si:ch211-222l21.1, fubp1, stk33, ptmaa, cyb5r3, pip4p2, cptp, hsd11b1la, pofut2, chrnb1l, tbp, arhgap24, tpgs2, sc5d, phkb,
wbp1la, prorp, ccdc59, si:dkey-253d23.11, fbxo36a, dip2ba, ihhb, man1b1a, cltca, nolc1, cyp2p6, irf9, tmsb4x, clcn5a, lins1, efs, znf1008, tp53inp2a, dnajc1, acvr2bb, uqcc2, si:ch211-191a24.4, ubr2, sp7, pyyb,
spdl1, trip6, si:ch73-304f21.1, mvb12ba, dpysl4, si:dkey-42p14.6, nr1d2a, napbb, mterf4, nup43, runx1t1, casc3, fuca2, gdf3, gnao1b, tbl3, scnm1, akap11, znf16l, engase, cd9b, sgo2, dnai1.1, ndufb11, amfra,
rnf10, galnt10, pofut3, zmpste24, ppt2a.4, atf3, lsm11, smpd1, olfcq10, itgb5, syngr2b, snf8, idh3b, rpl31, abcf1, msh6, tent2, tnfsf10l, ino80e, eif4a2, vldlr, pemt, dnajb1a, cux1b, tomm34,
orc6, kti12, pim3, timm17a, si:dkey-86l18.10, ppp5c, sesn1, snx17, nanos1, si:dkey-109j17.5, si:ch211-63o20.7, frem2b, hikeshi, hmgn6, ccnd1, id2b, ash2l, endouc, cpdp, ttn.2, trarg1b, si:ch211-102c2.8, agfg1b, rec8b, tnfrsfa,
znf319b, camta1b, odc1, pafah1b1b, tdrkh, lpar4, tnrc6ba, fam83h, arhgap29b, aifm1, ankrd33aa, rsf1b.1, rpl37, opn3, dgkzb, dctn5, nfe2l2b, LOC100535338, jak2a, epc1a, olfm2b, tysnd1, tiprl, grhl2b, lratd1,
rps19, dlx5a, ddx49, irf3, cenpm, oaz2a, prdm2b, si:ch211-1a19.2, plcxd1.1, dennd11, greb1, cdh10a, arhgap35b, desi2, si:ch211-215d8.2, ercc2, rmi1, arxa, tead1a, tada2b, dlat, fbl, tle3b, znf217, dynlrb1,
wdr5, mrpl11, gata3, si:dkeyp-84f3.5, camk2b1, canx, heatr1, ypel2a, nol7, luc7l, pcyt1ba, map2k2b, szl, mtm1, tspan2a, hic2, mrpl57, cep15, fgfr4, iars1, LOC147839571, arhgap20b, abhd16a, ice2, glrx3,
ciartb, scrib, stum, sdhaf1, brd8b, muc5.7, adad1, sod1, pcdh18b, scmh1, znf1151, peli1a, mre11a, il17rd, LOC100148620, rassf4a, sstr1a, cltcb, gnai2b, ephx2, sp8b, abcg2c, si:dkey-230p4.1, rassf10b, gorab,
phox2bb, tmeff2b, hexb, mapre2, LOC797032, ppp1r37, cdh6, cacng5b, cdr2b, lpar2a, cast, tubd1, elavl2, bod1, si:zfos-464b6.2, si:ch211-226l4.6, hexa, srrt, ercc5, gopc, insig1, ccng1, st3gal1l, rad17, clcn7,
ptprn2, pbx1b, glrx2, cbx1a, rbpms, kpna6, aplnrb, si:ch211-11n16.2, si:ch211-225b11.1, rgs5a, uqcrq, itsn2b, cimap1d, vox, mtnr1c, spink2.1, pknox1.1, epha4l, znf292b, ntaq1, las1l, klf6b, eeig1b, loxl2a, coa6,
wiza, lbr, eya3, gal3st1b, stambpb, tmem39a, plekhm1, nr4a1, rbm39a, eif3jb, ndufaf3, epc2, ctnnbl1, tslig3b, tspan13a, e2f1, yju2b, znf1144, wwc3, gja5b, lpcat4, znf1004, ube2h, crfb2, cfap99,
acvr1ba, ppm1h, ldlrad3, tmlhe, ttc36, zfand5b, ahr1b, si:dkey-71h2.2, polr3h, nek7, ttc27, lfng, ldlrad4a, znf395b, odf2a, cd81a, mycn, esyt3, adnp2b, brd9, dpysl5a, bmp7a, sytl5, si:ch211-200p22.4, nlrc3l1,
otud5b, skia, si:ch211-51a6.2, ppp6r3, rgs17, scyl3, camk2b2, fam162a, ptena, pcdh17, cdh23, st6gal1, ppp1r9a, si:dkey-7i4.9, mettl6, eif3k, ncapg, alkbh4, necap1, clint1a, prr36b, xrn1, ndufb7, adprm, fbxl14b,
akap1b, hoxa11b, cln3, elavl4, tbx5a, hibadhb, hs6st3b, ctps1b, otub1a, ppih, lrpap1, coq10b, ints3, atf1, mcm6l, cbx4, znf1169, gmds, rnft2, fbxo31, si:dkey-261m9.12, creb1a, selenom, plcd1a, glmnb,
prdx1, arl9, ndel1a, mtrr, dact1, chmp4c, fzd9b, tmem11, nop53, fbxw2, tle2a, si:dkey-211g8.5, hoxa4a, tacr3a, nkd1, cyp3c3, casp3a, acat2, dhtkd1, ndufaf2, dmrt3a, ptpn21, mfsd12a, med29, cavin1b,
sufu, znrd2, soul3, si:dkey-65b13.1, rbm28, mrm2, trpc4b, cpne5b, lmx1a, mtnr1al, ppm1bb, cog6, nup37, drll.3, xpo6, bend3, gtpbp4, srr, lztfl1, tmem18, arpc4, batf2, rasgrf1, abtb2a, lrrc61,
si:zfos-943e10.1, nr6a1b, cct4, zfyve28, slc2a15a, ccl19a.1, si:dkey-93n13.2, gde1, ndufs8a, dhcr24, si:ch211-10a23.2, cbfa2t2, slc25a51b, cacna1ha, stx4, timm9, agfg1a, lsm5, si:dkey-246g23.2, ythdc1, gabarapa, tox, dnttip2, pitpnaa, cpped1,
dnajb14, si:ch211-170d8.2, arhgap4a, si:ch211-191j22.3, bag3, lmo2, mark2a, rplp1, tmem216, raraa, igfbp1a, aspnat, arpc3, myl6, ankra2, gas1a, rpl13a, mylk4b, cyb5a, cuedc2, pvalb3, or42d1, ccdc12, nfatc4, rpl18a,
wdr89, actl6a, nop14, cd22, per3, dhfr, dpp7, si:ch73-95l15.5, si:ch211-223g7.2, nfatc3a, mrpl37, rnf220b, apold1a, zfand3, tmem275a, bcas2, psmc5, MGC162200, ccdc120a, cnnm2b, rnf150a, irx1a, afg3l1, hoxa13a, msx1b,
ptger1a, dusp28, arid1aa, si:dkeyp-2e4.6, sytl2b, cbsb, cdk9, ints1, cldn8.3, mmp16b, taf15, tob1a, pdcd5, abcc4, tm9sf5, magoh, slf2, tmem248, chd1l, tet2, foxn4, pak2a, kdm8, kpna1, admp,
runx2b, golga2, wnt16, nmnat3, rpz3, hsf1, igf2a, mis12, opn9, ssr4, naa15b, hectd3, pard6gb, hdac6, frmd4ba, vps4b, gpsm2, angel1, trib1, sv2ba, stag3, cdca7a, sema4gb, rbm17, nt5e,
amigo1, ppef1, polr3gla, rab5b, fhdc3, tada2a, parpbp, ddx5, cgrrf1, vac14, zmynd19, mfsd1, pef1, pex14, cacnb4a, cul3a, gigyf1b, hoxd12a, phka2, smad1, mutyh, drc4, vps72b, mzt2b, adcyap1r1a,
eif3ja, phf21ab, rpusd2, ndufa2, ptdss1a, hoxd10a, zfhx3a, cpsf6, ednraa, rundc1, vax2, atp1a1b, tm7sf3, hs3st1l2, guca1ab.2, nudt7, si:dkey-262g12.12, wbp2nl, exoc4, heatr5b, fgd6, glod4, cdc5l, sirt4, ogfod2,
efcab11, ngdn, atrnl1a, col4a6, dusp16, atg16l2, kdm2ba, unc45a, nlrx1, hipk3a, cxxc1a, crip1, rbpms2b, mcm6, scly, med19b, scaf11, mcl1b, si:dkeyp-1h4.6, nup133, extl3, septin4b, zc2hc1a, drc11, ppdpfa,
slc25a36b, cbl, pacs2, rasl11b, atg9a, si:ch211-152c8.2, si:dkey-229d11.5, gnl1, shmt1, ndr2, ssna1, si:dkey-102m7.3, jund, prpf6, notch1a, ppp2r5ea, atxn1b, crfb1, mrap2a, fat2, ccz1, itga6l, nmnat1-rbp7a, si:ch211-260e23.8, ctdnep1b,
rpgra, slc8a4a, si:ch211-256e16.3, im:7138535, cpeb3, stx12l, hdx, si:dkey-1h6.8, bbs2, tomm20b, fgfr2, mbd2, tppp3, si:ch211-106k21.5, mcamb, ddx39aa, im:7147486, irx3a, jmjd4, plxnb1b, syt5b, htra1a, ythdf1, ing5a, nop56,
org, stxbp1b, mpripb, si:dkey-20i20.8, acd, mafk, hnmt, ids, azin1a, gtf2a1, acsm3, txnl1, tmem181, cldng, mettl2a, tnfsf11, abt1, rnf7, hspa5, slc18a2, rufy1, cdh11, si:dkey-162b23.4, ccdc28b, jhy,
glyr1, meaf6, srm, stard9, skp1, pet100, dnajb9b, cldn15a, armh1, rpl34, slc9a6a, fam168a, cacna1g, jag1a, apom, adck1, pcf11, ciapin1, atp2b1a, hspa8, tubgcp5, aff2, slitrk6, p4ha1a, ppp1r9bb,
znhit1, ptgs2a, chkb, socs5a, unm_sa1614, numb, trpc3, nkx3-1, sox6, cdc123, fat1b, her11, tlr5b, slc25a23a, prdm8b, camk4, ccdc9, phc1, si:dkeyp-100h4.1, kifc1, ccnb3, nr2f6a, eef2kmt, mier3a, sdhaf4,
rap1ab, scaf1, hsd3b7, eif3eb, crtc2, slc41a3, gfm1, gfpt1, sack1fb, kifap3a, ndufaf8, tasor2, ntrk2a, strip1, foxa3, castor2, dmd, eif1axa, sp5l, gabpb1, ppp1cc, pard6b, bscl2, mov10a, pxdc1a,
moxd1, chtf8, polr3k, oxa1l, seta, cyribb, xpo7, cd247l, dhx9, arrdc2, uba6, eef2k, hectd1, depdc5, crhbp, kif5c, blcap, atoh1a, gpa33a, rln3b, cyb561, ciao3, slc25a43, tfip11, ankib1,
tctn2, recql5, rgs7a, si:ch73-92e7.4, ndufs6, smyd2a, zgc:153867, zdhhc7, asb2b, gdap1l1, ttf1.4, tomm5, ndst1a, crygn2, prdm4, prkcbb, si:ch211-207i20.3, ilf3b, slc6a22.1, p4ha2, fbxl6, ostc, thg1l, gpbp1l1, si:ch211-113a14.24,
mpp7a, eomesa, mau2, atp5mk, slc50a1, otx1, adss2l, foxi1, ptprz1b, pcnp, git2b, phactr1, cryabb, tll1, zdhhc5a, si:ch211-15p9.2, vamp1a, si:ch211-152c2.3, fbxl3a, cep170bb, hist1h2a3, diabloa, gtf2h2, anp32e, degs2,
card19, her12, acp2, scai, tuba8l4, map1aa, wbp1lb, lyar, strc1, si:dkey-163m14.2, tenm2b, txnl4b, plpbp, si:dkey-98f17.5, nectin1a, b3gat3, pi4kb, stom, si:dkeyp-84f3.9, bud13, arid5a, si:ch211-160d20.3, dgcr2, si:dkey-117m1.4, mthfs,
mtch2, trip12, ndufs7, ttl, itgb1bp1, rbmx, selenoi, dctd, snx27b, setb, npr3, b4galnt1b, slc22a5, egr2b, sema7a, map3k7, pgam1a, atp1a3a, lin9, kansl1b, pigp, syvn1, pigt, txndc12, dldh,
ctnnd2b, fibpb, ipo5, vrk1, dnmbp, mpc2b, sncb, ddx31, phf21aa, pou2f2a, hdac3, si:dkey-253d23.4, trim37, nf1a, dr1, taar19q, efnb3b, otud6b, tecrb, slc11a2, mcrip1, ctns, lama5, trim59, polr2j,
map2k4b, nktr, si:dkey-23i12.9, mipepa, usp44, acad11, kpna2, sbno2b, inavab, dynlt2b, optn, si:ch211-113e8.11, aldh1a2, ttll3, mgat1a, si:dkey-85k7.10, ccni, nucleolin, lurap1, caspa, bbx, ywhae1, stmn4, scaf4b, slc60a1b,
sbds, kmt2e, thraa, dut, fam32a, zc3h11a, srp19, smc1al, slc30a8, chaf1a, npm3, rps8b, cnnm4b, eno4, nlk1, stox1, tedc1, brwd1, znf1052, ing3, znf638, spryd7a, rrp15, kras, fam221a,
ncor2, smox, hmg20b, alg5, pdha1a, coro1cb, lhx5, si:dkey-251i10.3, marcksl1a, si:dkey-229e3.2, tbx3a, aass, cpeb1b, mogat3a, mapk13, arpc5a, serpinh1b, rsph4a, sertad2b, rab35b, rab3gap2, fgf4, atad5a, b4galt2, snrnp48,
dmxl2, fgf10b, si:ch73-269m14.2, arfgef2, calub, mef2aa, rmp64, rprd1b, rad54l2, klhl36, adgra2, p4ha3, tspan1, anp32b, picalmb, mybphb, siva1, oaz1a, timm23b, cant1a, st13, arhgef12b, ppifa, tcp1, ccdc6a,
axin1, wdr3, tmem79a, nphp4, slc27a6, trappc6bl, sinhcaf, pdxdc1, c1qtnf2, si:dkey-66g10.2, phactr4a, reep5, hfm1, elovl6, sypa, dennd2b, rp9, creb3l2, ptbp3, osbpl6, ubn2b, clasrp, arl14ep, phlda3, csgalnact2,
cdnf, pomt2, ppm1db, cabp7b, ttf1.1, si:ch211-107p11.3, ext1a, sde2, nfe2l1b, ppp4r1, dsela, pdcd4a, cpe, setd5, cnpy2, si:dkey-3d18.5, gadd45gip1, inka1b, napaa, tpcn3, si:dkey-93m18.3, setbp1, phip, zdhhc16a, ppp2r5cb,
fyna, ythdf2, eif4g2b, si:ch211-146l10.8, abcc5, uqcr10, mdfic2, rcan1a, cdkn2d, cdc42se1, uqcc4, esyt1b, tubb4bb, snx25, fbxo5, sar1ab, pnx, sdhc, ccnjl, gabrz, nol12, tnfaip6, fstl4, gprin3b, cetn3,
ywhag1, rps27a, cldnd, si:ch211-120e1.1, sestd1, alox5ap, mettl18, si:dkey-211g8.7, bcl11ba, klhl42, lrrc8aa, psenen, ska3, snai1a, scn2b, ttll11, cox8a, tfdp2, ndufb4, retreg1, shisa7b, bgnb, trim35-45, rnaseh2c, ncalda,
gdpd2, psen2, cox5b2, ppp2cab, pprc1, fdps, hic1l, rpl30, si:dkey-222f8.3, cluha, specc1lb, clp1, fkbp15a, slc38a4, kif26ab, arhgef15b, polr2a, si:ch73-46n24.1, trabd, tmem161a, inpp1, pcdh2g13, LOC100333499, uqcrc2a, vdrb,
atraid, aldocb, sostdc1a, ube2d2, sdc4, grin2da, tbcc, cgref1, slc45a4b, nae1, sycp1, atrxl, lhfpl6, fbxw7, duox, rtn4ip1, gtf2ird1, lrrc75bb, narf, pias4b, capgb, zp3f.2, afap1l1a, leo1, itchb,
sptlc2b, syne2b, puraa, cryba2b, gan, pofut1, ccdc90b, ubap1, tfcp2l1, ankrd46a, meis1b, pou5f3, si:dkey-58f10.6, mblac2, mindy3, fosl1b, masp1, anxa13l, fam161b, rbm43, si:ch211-243j20.2, timm50, zfand5a, ghrhra, ebf3b,
commd7, tyw5, plpp5, tcf7, si:dkey-229b18.3, tcaim, ntrk2b, rnf113a, wtap, klhl3, si:ch211-259k16.3, dcun1d4, med28, ucp2, dlc, fermt2, fndc10, sorbs1, smad5, npr2, gpx4a, tpbg1b, tmem238a, creld2, lrrc8c,
tmem44, gars1, si:ch211-284d12.3, sft2d1, hira, acot13, swap70a, ppp3cb, ppp2r5b, mta1, foxp1b, cax2, znhit3, echdc2, ttll7, sbf2, rnf144b, ppp2r2aa, msrb3, smg1, agbl5, trabd2a, timm23a, trim36, ptp4a3b,
akap17a, si:ch211-157b11.12, plex9.2, hdlbpb, pdap1a, lmbr1l, atp5if1a, lingo4b, enox2, tma7, gnal, p2ry11, gatd3a, pdcd10a, chchd3b, pum2, foxk2, siral1, rras, rab33a, tsc22d3, ahctf1, gdf6a, npepps, znf668,
nckap5l, srek1ip1, purba, hoxc13a, srsf6a, srsf9, wdr4, ndfip1l, cars1, adar, grb2a, dffa, hpse, ivd, plekha3, ugt8, rpl17, dcaf7, slc30a9, si:dkey-7i4.11, ankrd28b, cse1l, sfrp1a, utp11, hsp70.3,
fam217ba, ptpn3, rhpn1, smyd3, erbin, mkxa, pdgfc, ddx4, rusc2, osbpl2a, scap, dlx1a, foxl3, hsp90b1, znf207b, ptprnb, ap3s2, ipcef1, map3k15, smdt1b, cep152, rgs9b, rtn1a, fez2a, shmt2,
atp6v1g1, pigm, ankrd49, hand2, frem3, arrb2a, fbxl4, cbx8b, apaf1, plekhg4, slc44a5b, si:dkeyp-79b7.12, nle1, pcdh11, hmgb1b, tradv3.0.1, cndp2, cilp2, nhlh2, uchl3, alkbh1, chd7, snx14, prpf38b, chchd7,
cyp39a1, si:ch211-215p11.1, nr2f5, nin, gas2l1, dbf4, uts2d, hoxb1a, snx21, nr4a3, si:dkey-75a21.2, ppp1r14ba, ssbp3b, tpd52l2a, cog5, pik3r3b, cat, rxfp3.3a2, gipc1, ndel1b, kbtbd7, smc2, slc26a5, chn1, prkar2aa,
si:dkey-97m3.1, ubb, ftr19, ankrd54, nf1b, rad23aa, fbxw4, glceb, slc34a2b, slc44a5a, cct3, jade1, nocta, kif3ca, jarid2a, ical1, trappc5, alg12, pnpla2, LOC565039, si:dkey-46i9.1, abcc1, zfhx4, LOC571912, unc13ba,
sh3glb2a, ywhaqa, tspan5a, thbs3a, dock4a, arf4a, si:ch211-140b10.6, terf2, kif20bb, gstk2, cyp2p7, frs2b, polr1a, kmt5b, babam1, srprb, taf3, si:ch211-157j23.2, mbd4, mlx, trioa, rhebl1, pmepa1, slc20a1b, arhgap22a,
carm1, timmdc1, styx, sod2, ndr1, si:dkey-66i24.7, samd1b, fmo5, invs, znf1124, zbtb1, ino80, acsf2, yy1a, ube2g2, plekha6, ap2b1, aspscr1, sel1l, uchl5, brsk2b, rbbp8, thumpd3, gtpbp1, si:dkey-20i20.2,
mef2d, six6b, ankrd12, zswim7, rfx7b, serpinb14, elob, psmg1, cd99l2, znf990, ovch1, ptp4a1, kat6b, nim1kb, rgs8, mafgb, gins3, marchf8, opn8b, nipsnap2, lepr, zfx, zgc:163022, ldha, dera,
rubcn, ipmka, flii, alg8, vgll4b, slc6a4b, fkbp8, si:ch211-197h24.8, ing2, rilpl2, snx30, dhrs3b, phc2a, uspl1, ece1, mrpl44, rab7b, nipblb, klhdc7a, sox17, rnf185, p2rx4b, si:ch73-250a16.5, mnx2a, mecp2,
hpgd, tfdp1b, setd3, ctnnb1, birc6, slc4a7, brcc3, tmem47, hsf5, epsti1, tasorb, gxylt1b, wscd1b, si:ch73-221f6.4, tspan12, arl16, LOC100150296, hnrnph3, abtb3b, fus, si:ch211-133l11.10, scarb2a, cep72, vps13c, chadla,
lgals8a, ogfr, meis2a, hbl4, tspan17, pdk2b, stk3, mtdha, zzz3, plekhg2, lhx2b, mycbp2, ppil2, nr5a2, slc7a1a, osbpl3b, cfap119, mettl3, csrnp1b, slc66a2, znf593, mrps11, gnptab, fkbp10a, mars1,
irf2a, wrap53, fgf3, kif11, cds2, mterf2, evi5b, olfml2bb, itih2, itpkb, irs2a, pora, znf414, gid8b, si:ch211-227n13.3, mboat7, bltp3a, zgc:123105, herpud1, mtss1la, smarcb1b, fam228a, olig4, slc17a9b, ssu72,
rdh14a, efcab7, med25, josd2, mrpl19, ube2c, pkdcca, slc6a14, chmp1a, kat14, ppp6r2a, asz1, gxylt2, LOC100538136, napga, gpx4b, hypk, ern1, cnih1, bhlhe40, vegfc, slit2, tbx20, pcca, jam2b,
nicn1, mcfd2, nos1apa, rad23ab, trim3b, rida, bbs1, pdzrn3a, si:zfos-2326c3.2, fbxo22, twnk, kdm6a, mapk10, col11a2, znhit2, anks3, sesn4, ufd1l, si:rp71-1d10.8, pigc, si:ch211-51h9.7, mib1, ppp1r11, nxn, arsia,
anxa11a, barhl1b, trmt10a, bokb, tomm40, pxdn, wasf3b, rhof, rspo1, mnat1, igldcp, sesn3, lmo3, slc25a1a, l2hgdh, stat3, ttk, micos10, peli1b, cnga3a, apooa, dnmt3ba, slc12a2, phrf1, atm,
gabra6b, ldb2b, arfgef1, sez6b, atp1b3a, ntmt1, laptm4b, ccnyl1, ngfra, ulk2, brf1a, srebf1, taar19i, mpdu1b, pick1, hspd1, srpra, hsf2bp, si:ch211-215e19.4, haus6, kcnk2a, barhl2, ctnnal1, taf7, rab38b,
chac1, nfya, nr2c1, pam, bub3, apoeb, wdr12, adnpb, scp2a, slc25a4, nrxn3a, si:ch73-340n8.4, galnt1, tmco1, top3a, etv4, f11r.1, tmem165, zfr, alg2, tcf3b, arpp19b, maff, msx2a, LOC108190731,
tfr1b, baz2ba, dhrs4, mosmoa, kcmf1, cstf3, rasd1, suclg1, magt1, ldhba, siah2l, ccdc186, nkx2.4a, nkap, si:dkey-20i20.7, eefsec, eftud2, rexo2, nfatc2b, bcl2l12, garem1, ftr97, trafd1, ilrun, rgs4,
ing5b, mmachc, letm2, tor3a, zdhhc8a, bcl2l1, si:dkeyp-2e4.5, slc7a1b, znf271, dynlrb2, pdia3, rpa1, cry1b, sae1, hp1bp3, sp2, nwd1, hacd1, ntn4, hnrnpr, pim2, carhsp1, zbtb21, rhoj, msna,
ier2a, dlg5b.1, snap47, senp8, tmem201, si:dkeyp-117b11.3, lpin1a, mrpl39, pou2f1b, ciz1b, rce1a, golm2, dhx8, klf2a, apodb, hoxc10a, bop1, capga, ccdc126, iglon5, ppp4r2a, pcdh1g22, neurl1b, gins2, hoxa3a,
si:dkey-1h4.4, shisa9a, prmt7, itpkca, cmc2, hspa4a, enc3, trnau1apb, lrsam1, trpm4a, rab40b, sp3a, ca4b, slc35e4, galnt6, dnajc5ab, usp16, ankib1b, plppr2a, n4bp2l2, six5, rnf122, pax3a, sirt7, cdca4,
atp2b4, cnppd1, taf2, atp5f1e, slc35a3b, si:ch211-119d14.3, stt3b, cxcl12b, mcrs1, prdx4, pdia7, atad3, dmrt2a, rgmd, atp1b2a, adgrl2a, ccdc50a, cdh17, scarf2, zc4h2, sap130b, aqp8a.1, prps1a, dock9b, sgsm1b,
hrob, ewsr1b, xylt2, notch2, capn15, irs1, atp2a2a, radx, emc9, stm, unc119a1, cpa6, scrn2, tmem198aa, itgb3bp, b4gat1, ndrg4, nupr1a, eno1b, fancd2, gpc4, tbc1d5, slc30a1a, shq1, selenow1,
rbm34, sphk2, kmt2bb, insb, tiam1a, si:dkey-166k12.1, snx8a, lrp3, si:ch211-212k18.5, or42b2, capns1a, wdr7, grxcr1b, natd1, LOC553528, myo5b, ddias, sox4b, tmsb1, cdc42bpb, lrp1ba, mbtd1, rsu1, klc4, aars2,
med11, csnk2a2a, megf8, pigs, si:dkey-175m17.7, map3k3, tmem214, ide, apool, slc16a3b, lamc2, ubap2b, pomk, stmp1, mrps5, sipa1l2b, dnajc12, sik2a, brms1lb, pcdh10a, rnf144ab, rufy2, ogdha, gna13a, grna,
agtpbp1, arhgap21a, si:dkey-177p2.6, zfp91, myh11b, fbxo44.8, fnbp1a, morc3b, scd, adam10a, slc35b4, miga2, mllt3, gdpd3a, mfap1, drd4a, rab3ab, pfklb, cwc22, git2a, dcps, mipepb, sdr16c5a, znf1012, dlg5a,
rps5, rhpn2, etfb, rnpc3, txnl4a, mitd1, ubap2a, calm1a;calm1b;calm2a;calm2b;calm3a;calm3b, ppm1aa, pdcd11, crhb, klhl11, bmpr1ab, poll, keap1a, ecsit, msmo1, tdh2, kif3cb, sh2b1, kxd1, dusp1, dmac2l, si:ch73-111k22.2, si:ch73-367f21.4,
dek, f13a1b, trmt10c, slc52a3-2a, cnnm2a, cyp2x6, gtf2f1, celf4, ddhd1a, si:ch211-69l10.4, srcap, srsf11, nop2, dtx4a, ssbp1, hif1al, swt1, unc5da, cdh2, LOC100330838, chchd6b, bag1, smad7, mns1, si:dkey-29b11.3,
pdcd4b, lgi2b, hibadha, cipca, tmx1, traf5, caap1, socs3b, sin3aa, cables1, si:dkey-193n17.9, si:dkey-20i20.15, tpp1, ptpa, vps25, hdac9b, blzf1, nufip1, tmem150aa, smarca2, nfkb1, ptpn5, aqr, rab27a, megf11,
mki67, rnmt, zeb1a, rps23, bicd2b, tmem205, gstk4, elocb, tmtops2a, fstl1b, si:ch73-303b9.1, rnf220a, atl3, ognb, otc, cacna1eb, rxraa, ptp4a2b, ppp2r3a, serp1, adamts2b, man1b1b, nadsyn1, tmem203, il4r.1,
mdn1, si:dkey-30k6.5, hspa12a, gpr26, lipg, pi4k2a, rps15a, ndufa3, eci1, hck, cracd, DKEY-238C7.11, ptk6a, dpp9, desi1a, senp5, dock6, ucp1, pik3cd, cyld2, fdx2, oxct1a, mgat3a, btbd2a, znfl2a,
gatc, sox1a, sars1, si:dkey-192l18.9, slc25a42, armc8, ep300b, sorl1, slu7, psmb2, dpp4, rax, si:dkey-285b23.3, slc7a3b, si:ch1073-513e17.1, vip, pelp1, atf7ip2, slc22a16, mif4gdb, rimbp2a, eny2, septin15, ppp1r3c2a, rpl32,
znf438, phf19, psen1, taar16f, dbpa, alg1, tenm3, cacna2d1a, impact, si:dkey-92i17.2, cpne4b, suco, mideasb, rnf38, tpd52l2b, pals2b, arfip2a, LOC563292, abhd13, nlrp12l, srsf5b, klhl2, fzr1a, cnot6a, tbc1d14,
etv5a, snx12, si:dkey-20i20.4, adam8b, snrpb, nap1l4a, slx1b, rbms3, prss23, snai2, osbp2b, ved, cbx3a, setd7, slc35a2, slc25a34, gk5, si:ch211-194k22.8, insyn2ab, atf7b, dbpb, si:dkey-34f9.3, lrrc58b, tubb6, si:dkey-94l16.4,
pfdn4, st3gal1, mboat2a, esrp1, synj2bp, puf60a, psmd9, rnf103, adoa, znf1174, olfml2a, gal3st1a, dhdh.2, chrna8, map3k5, rca2.1, ubr5, foxc1a, phc3b, wdr48b, ubiad1, cd40lg, trnt1, htatsf1, fkbp1aa,
rfng, u2af1, hyal2b, aacs, taar13e, mafb, strbp, hyou1, wdr45b, ccdc88c, gtf2f2b, pbx3a, slc8a4b, glrbb, aldob, ptprt, sdr16c5b, prmt5, trmu, wsb2, rnf115a, lpcat3, si:dkey-276j7.2, yif1a, tpk2,
bag5, rad9a, samd14, si:ch211-71m22.5, skor1b, myh9b, nrip1a, hdac1, rasgef1bb, arhgef25b, si:ch211-26b3.4, scamp5a, ppm1g, heatr3, rps7, dbndd1, tnfaip1, nfkbie, bora, trappc2, chpf2, prex1, ube2s, psme4a, med19a,
gpr155b, si:dkey-154p10.3, ralba, hs3st3l, ppp1r3cb, lnx2b, zfyve26, rtel1, znf423, gldn, brd7, psmc3ip, irgq1, micall2b, nomo, rbm22, tpra, tmem179bb, bcorl1, mark2b, gspt1l, ighmbp2, mettl22, gadd45ga, hist1h2a11,
knop1, zic3, stra6, hip1, ulk4, aven, slco2a1, stk17al, st14a, rbms1a, ran, cap1, zbtb25, borcs6, cmpk1, pter, fam120a, pknox1.2, ufl1, lifra, nat9, ttpal, dhx16, chst12a, rin2a,
eci2, bicc1a, slc15a1a, cenpl, csnk1db, wasf2, sqstm1, krr1, itpkcb, rest, pstpip2, myh7ba, trim2a, rbp7a, crip3, gpc5a, ccdc137, si:ch211-191d2.2, mbd3b, si:ch211-210b2.1, lmbr1, si:ch211-51e12.7, atxn2l, zgpat, copz1,
tnpo3, dleu7, cxxc5b, qdprb.1, adra1ba, prpf40a, glo1, DKEY-226M8.1, ccnd2a, znf395a, nkx2.2a, trmt13, tsg101b, fbxo30b, rps18, pcdh1g27, cox11, tbx1, mims1b, cpt2, nxpe3, fmnl2a, ercc1, lft2, kif22,
foxa2, ropn1l, selenou1a, epn2, sparc, zc3h7a, snapc2, prpf3, stat1a, flot2b, si:ch73-173p19.1, lin37, rbbp9, ca4c, acbd7, rack1, tbc1d8b, pth1a, msraa, scube1, marcksa, slc12a7a, atrnl1b, zic5, si:dkey-253d23.3,
cdc34b, pigu, cog8, igsf21b, ccdc6b, cdon, hpcal1, thap11, cep44, homeza, wee2, pik3r5, setdb1a, LOC561325, nup93, trappc10, otpb, ss18, znf1091, si:dkey-202l22.3, pola2, slc41a2b, snrpa1, hmgb3a, LOC570661,
retsat.2, zmym4.1, pld7, map7d1a, ube2e2, stk17a, mustn1a, kcnh6a, nudt21, rxfp3, si:ch211-196p9.1, pmaip1, dimt1l, pde7a, foxp2, psmb4, sdhb, si:ch73-211l13.2, adipor2, ppid, ciz1a, runx3, srrm4, map6b, ror1,
baxa, higd2a, aar2, ambra1a, znf1026, rab14, rasef, nr2e1, oscp1b, card11, greb1l, larp4b, setd2, mark3a, jade3, mak16, si:dkey-261m9.19, trhra, rnpep, mtdhb, lrrc15, si:dkey-19e4.5, znf1005, phospho2, dhcr7,
znf1143, ifi27.7, kif13ba, ube3d, sema6cb, rapgef5b, acot17, pbx2, senp3b, gnb1b, chmp6a, rpl15, ripply2, trappc1, krcp, pepd, myod1, rpl11, disp3, pla2g6, si:ch211-264f5.6, rwdd2b, dnajc25, timm22, ltb4r2b,
snapin, nup210, ppp1r9ba, foxn2b, traf2a, rhov, cdc42bpaa, topbp1, heg1, cdc27, rab18b, pkdccb, asah1b, ba1;ba1l, ift54, gramd1ba, ktn1, znf598, ak2, mia2, ptpn2a, rps6kb1a, smarcd3a, spint1a, cenpa,
her7, gemin2, uba1, meis1a, ssuh2rs1, katnal2, cdc25b, ccdc22, srsf2b, itm2cb, numbl, slc39a9, pals1b, si:ch211-161h7.4, mrpl58, cep85, prkcea, tsga10, slc6a6a, xylt1, atmin, capza1a, ddx3xa, ppp4r3a, ppp1r3g,
cyb561d1, ulk1b, cep43, zfr2, si:ch211-269c21.2, cpamd8, sarm1, rapgef2b, smu1b, bmb, clasp2, adka, lgr4, celf2, lrwd1, katnb1, LOC563448, gsdmeb, proser3, acbd6, znf1061, sh3bp5a, ccdc71, sun2, exo5,
mdm2, cep55, si:dkey-11e23.9, kbtbd8, cand1, dyrk2, ccnl1b, cntln, si:ch211-239j9.1, top1a, cpz, brms1la, tpt1, ift20, p2rx8, dexi, ints11, rnf13, polr3b, fancc, si:dkey-172j4.3, acss2, tada3l, ccdc97, tstd2,
gnl2, tmem63c, srfa, socs3a, nkain4, slc30a4, pax6a, sugp1, arl6ip5b, si:dkey-183i3.9, si:ch211-249o11.5, six3b, nup188, dop1b, slc5a6a, map9, etv1, pimr69, si:dkey-191g9.7, sim1b, znf292a, aqp9b, sp8a, gnaia, aanat2,
sipa1, akap12b, per1b, cnstb, fam78bb, si:dkey-287g12.6, mntb, cotl1, gadd45aa, tfap2c, papolg, egr4, slc25a44a, tns3.2, tsr1, six4b, sephs1, hacl2, ptbp2b, si:dkey-57a22.14, scara3, si:ch211-195h23.3, ifngr1l, rnf216, tle5,
adamts18, mipol1, sox19a, rplp0, stx11b.1, si:ch211-40k21.5, taok1b, tmprss4a, tyw1, jph3a, abca2, rbm8a, dus1l, dhx33, syncripl, tmem176l.4, eef1akmt2, slc25a5, usp12a, gtf3aa, gse1b, ppp2r5eb, elof1, si:ch73-366l1.5, klhl21,
nfrkb, gclm, si:dkey-78k11.9, lmo7a, dolk, trim62.1, afmid, si:dkey-184a18.5, gpn2, nfat5a, hsd17b7, pgpep1l, aoc2, mc1r, popdc1, gfra4a, wdr26b, oga, pias4a, gb:ai877918, baiap2l2a, gabbr1b, pygmb, pelo, hnrnpul1,
dennd5b, drc10, stam, gba1, helz2c, clcf1, cxcr4b, ctbp2a, celf5a, snx18b, cabin1, si:ch211-113a14.18, lrrtm4l1, myo18ab, lhpp, xpo5, sclt1, qrsl1, gmcl1, nubpl, si:ch211-137a8.4, rab8a, pard3ab, pbx3b, gpr160,
nhej1, tmem163a, hmgcs1, ccsapb, poc1a, si:dkey-4c15.16, pgls, khsrp, msx1a, klhl26, mkrn2os.1, galnt7, meiosin, eif2a, arcn1b, e2f7, si:ch73-167i17.6, nmt2, noc3l, ankrd40, ncbp2, znf1041, usf3, det1, smyd5,
tk2, rad52, si:dkey-177p2.18, pgbd5, sec61g, prrx1b, qsox2, plch1, tulp4b, wnt4, zmp:0000000729, eif2d, LOC100333265, fbxo30a, npm2b, gramd2aa, phox2a, phldb1b, crdhl, herc2, btg2, top2b, kcnj11l, sox19b, znf407,
calcoco1a, grin2aa, si:ch211-194p6.7, si:dkey-204f11.64, arhgap33, paxip1, smap2, vti1b, nme2b.1, prkci, reep3b, slmapb, sox5, btaf1, saxo6, ablim2, padi2, racgap1, snrpd2, cep89, cntn2, qkib, uqcc5, nelfa, plecb,
stag1b, tmub1, ip6k1, selenof, clk4a, osr2, jazf1b, brf2, hmga1a, mthfr, proza, sgsm3, camlg, chst2a, inka1a, efna4, kcnc1a, thap1, znf706, cyfip1, anxa2b, ncapg2, acadvl, grifin, tdh,
podxl, igf2bp3, cenpf, cdc34a, slc31a1, mkrn1, mtcl2, c1qtnf12, gsx2, si:ch73-274k23.1, kif14, btbd6b, klf15, sf3b1, fth1b, pwwp2a, si:ch211-209a2.2, slc38a9, hmgb2a, uvssa, pmf1, phf20l1, haspin, nme5, hsdl2,
tspan34b, gps2, npbwr2a, jag2a, lmod1a, tgfbr1a, enah, fam184ab, btbd16, glipr2l, golga3, si:ch211-150o23.3, ivns1abpb, si:dkey-253d23.2, arl15b, si:ch1073-357b18.4, rxfp3.2b, lipf, spry2, oxtra, atpaf1, hif1aa, cdv3, acot7, vma21,
npdc1a, homer1b, dnmt3bb.1, bmpr2b, hdgfl2, exoc1, smarca4a, LOC560627, pmpcb, gsr, fgf13a, arpc5b, zc3h14, ngrn, cnksr2a, chd2, hpca, tmem60, lcp2b, cdh7a, arr3b, wipf1a, terf1, gas1b, gria4a,
col4a5, cdc73, gtpbp3, myom1b, fbxw11a, elovl6l, rpl28, dtx4b, sgms1b, cinp, wrap73, slc25a46, nucks1b, trmt112, hnrnpua, sgta, tjp2b, trpa1a, gnb5b, galnt9, hsp90ab1, eef1a1l1, smug1, tmem65, nol9
